microRNA set: external side of plasma membrane (GO:0009897) (part 1 of 2)
Species: Homo sapiens
Database: miEAA, GO Annotations indirect mature

microRNAs (1802):
hsa-let-7a-3p, hsa-let-7a-5p, hsa-let-7b-3p, hsa-let-7b-5p, hsa-let-7c-3p, hsa-let-7c-5p, hsa-let-7d-5p, hsa-let-7e-5p, hsa-let-7f-1-3p, hsa-let-7f-2-3p, hsa-let-7f-5p, hsa-let-7g-5p, hsa-let-7i-5p, hsa-miR-1-3p, hsa-miR-1-5p, hsa-miR-100-3p, hsa-miR-101-3p, hsa-miR-103a-2-5p, hsa-miR-103a-3p, hsa-miR-103b, hsa-miR-106a-3p, hsa-miR-106a-5p, hsa-miR-106b-5p, hsa-miR-107, hsa-miR-10a-3p,
hsa-miR-10a-5p, hsa-miR-10b-3p, hsa-miR-10b-5p, hsa-miR-1178-3p, hsa-miR-1178-5p, hsa-miR-1179, hsa-miR-1180-5p, hsa-miR-1181, hsa-miR-1182, hsa-miR-1183, hsa-miR-1184, hsa-miR-1185-1-3p, hsa-miR-1185-2-3p, hsa-miR-1193, hsa-miR-1197, hsa-miR-1200, hsa-miR-1203, hsa-miR-1205, hsa-miR-1206, hsa-miR-1207-5p, hsa-miR-1208, hsa-miR-122-3p, hsa-miR-122-5p, hsa-miR-1224-3p, hsa-miR-1224-5p,
hsa-miR-1225-3p, hsa-miR-1226-3p, hsa-miR-1227-3p, hsa-miR-1228-3p, hsa-miR-1228-5p, hsa-miR-1229-3p, hsa-miR-1229-5p, hsa-miR-122b-5p, hsa-miR-1231, hsa-miR-1233-3p, hsa-miR-1233-5p, hsa-miR-1234-3p, hsa-miR-1236-3p, hsa-miR-1237-3p, hsa-miR-1238-3p, hsa-miR-124-3p, hsa-miR-1247-3p, hsa-miR-1248, hsa-miR-1249-3p, hsa-miR-1249-5p, hsa-miR-1250-3p, hsa-miR-1251-3p, hsa-miR-1252-3p, hsa-miR-1252-5p, hsa-miR-1253,
hsa-miR-1255a, hsa-miR-1255b-2-3p, hsa-miR-1255b-5p, hsa-miR-1256, hsa-miR-1257, hsa-miR-125a-3p, hsa-miR-125a-5p, hsa-miR-125b-1-3p, hsa-miR-125b-5p, hsa-miR-126-3p, hsa-miR-126-5p, hsa-miR-1260a, hsa-miR-1260b, hsa-miR-1262, hsa-miR-1264, hsa-miR-1265, hsa-miR-1267, hsa-miR-1268a, hsa-miR-1268b, hsa-miR-127-5p, hsa-miR-1271-3p, hsa-miR-1271-5p, hsa-miR-1272, hsa-miR-1273c, hsa-miR-1273h-3p,
hsa-miR-1273h-5p, hsa-miR-1276, hsa-miR-1277-3p, hsa-miR-1277-5p, hsa-miR-1278, hsa-miR-1279, hsa-miR-128-1-5p, hsa-miR-128-2-5p, hsa-miR-128-3p, hsa-miR-1281, hsa-miR-1283, hsa-miR-1284, hsa-miR-1285-3p, hsa-miR-1286, hsa-miR-1287-5p, hsa-miR-1289, hsa-miR-129-1-3p, hsa-miR-129-2-3p, hsa-miR-129-5p, hsa-miR-1291, hsa-miR-1292-3p, hsa-miR-1293, hsa-miR-1294, hsa-miR-1295b-5p, hsa-miR-1296-3p,
hsa-miR-1296-5p, hsa-miR-1297, hsa-miR-1299, hsa-miR-1301-3p, hsa-miR-1303, hsa-miR-1304-3p, hsa-miR-1304-5p, hsa-miR-1305, hsa-miR-1306-5p, hsa-miR-1307-3p, hsa-miR-130a-3p, hsa-miR-130a-5p, hsa-miR-130b-3p, hsa-miR-130b-5p, hsa-miR-132-3p, hsa-miR-1321, hsa-miR-133b, hsa-miR-134-3p, hsa-miR-134-5p, hsa-miR-1343-3p, hsa-miR-1343-5p, hsa-miR-135a-5p, hsa-miR-135b-3p, hsa-miR-135b-5p, hsa-miR-136-3p,
hsa-miR-136-5p, hsa-miR-137-3p, hsa-miR-138-5p, hsa-miR-139-3p, hsa-miR-140-3p, hsa-miR-140-5p, hsa-miR-141-5p, hsa-miR-142-3p, hsa-miR-142-5p, hsa-miR-143-3p, hsa-miR-143-5p, hsa-miR-144-3p, hsa-miR-144-5p, hsa-miR-145-5p, hsa-miR-1468-3p, hsa-miR-146a-3p, hsa-miR-146a-5p, hsa-miR-146b-5p, hsa-miR-147a, hsa-miR-147b-3p, hsa-miR-148a-3p, hsa-miR-148a-5p, hsa-miR-148b-3p, hsa-miR-149-3p, hsa-miR-149-5p,
hsa-miR-150-5p, hsa-miR-151a-3p, hsa-miR-151a-5p, hsa-miR-152-3p, hsa-miR-152-5p, hsa-miR-153-3p, hsa-miR-153-5p, hsa-miR-1537-3p, hsa-miR-155-5p, hsa-miR-1587, hsa-miR-15a-3p, hsa-miR-15a-5p, hsa-miR-15b-5p, hsa-miR-16-1-3p, hsa-miR-16-2-3p, hsa-miR-16-5p, hsa-miR-17-3p, hsa-miR-17-5p, hsa-miR-181a-5p, hsa-miR-181b-2-3p, hsa-miR-181b-3p, hsa-miR-181b-5p, hsa-miR-181c-5p, hsa-miR-181d-3p, hsa-miR-181d-5p,
hsa-miR-182-3p, hsa-miR-182-5p, hsa-miR-1825, hsa-miR-1827, hsa-miR-183-3p, hsa-miR-183-5p, hsa-miR-184, hsa-miR-185-3p, hsa-miR-185-5p, hsa-miR-186-3p, hsa-miR-186-5p, hsa-miR-187-3p, hsa-miR-187-5p, hsa-miR-188-3p, hsa-miR-188-5p, hsa-miR-18a-3p, hsa-miR-18a-5p, hsa-miR-18b-5p, hsa-miR-1908-5p, hsa-miR-1909-3p, hsa-miR-190a-3p, hsa-miR-190a-5p, hsa-miR-190b-5p, hsa-miR-191-5p, hsa-miR-1910-3p,
hsa-miR-1912-3p, hsa-miR-1913, hsa-miR-1914-5p, hsa-miR-1915-3p, hsa-miR-192-5p, hsa-miR-193b-3p, hsa-miR-193b-5p, hsa-miR-194-3p, hsa-miR-194-5p, hsa-miR-195-3p, hsa-miR-195-5p, hsa-miR-196a-3p, hsa-miR-196a-5p, hsa-miR-196b-5p, hsa-miR-197-3p, hsa-miR-197-5p, hsa-miR-1972, hsa-miR-1976, hsa-miR-198, hsa-miR-199a-3p, hsa-miR-199a-5p, hsa-miR-199b-3p, hsa-miR-199b-5p, hsa-miR-19a-3p, hsa-miR-19b-3p,
hsa-miR-200a-3p, hsa-miR-200a-5p, hsa-miR-200b-3p, hsa-miR-200b-5p, hsa-miR-200c-3p, hsa-miR-200c-5p, hsa-miR-202-3p, hsa-miR-202-5p, hsa-miR-203a-3p, hsa-miR-203b-3p, hsa-miR-204-3p, hsa-miR-204-5p, hsa-miR-205-3p, hsa-miR-205-5p, hsa-miR-2052, hsa-miR-206, hsa-miR-208a-5p, hsa-miR-208b-5p, hsa-miR-20a-5p, hsa-miR-20b-3p, hsa-miR-20b-5p, hsa-miR-21-5p, hsa-miR-210-3p, hsa-miR-211-3p, hsa-miR-211-5p,
hsa-miR-2110, hsa-miR-2113, hsa-miR-2114-3p, hsa-miR-2114-5p, hsa-miR-2116-3p, hsa-miR-2116-5p, hsa-miR-2117, hsa-miR-212-3p, hsa-miR-212-5p, hsa-miR-214-3p, hsa-miR-214-5p, hsa-miR-215-3p, hsa-miR-215-5p, hsa-miR-216a-3p, hsa-miR-216a-5p, hsa-miR-216b-3p, hsa-miR-216b-5p, hsa-miR-218-5p, hsa-miR-219a-1-3p, hsa-miR-219a-2-3p, hsa-miR-219b-3p, hsa-miR-219b-5p, hsa-miR-22-3p, hsa-miR-22-5p, hsa-miR-221-3p,
hsa-miR-221-5p, hsa-miR-222-3p, hsa-miR-222-5p, hsa-miR-223-3p, hsa-miR-223-5p, hsa-miR-224-5p, hsa-miR-2276-3p, hsa-miR-2276-5p, hsa-miR-2277-3p, hsa-miR-2278, hsa-miR-2355-3p, hsa-miR-2355-5p, hsa-miR-2392, hsa-miR-23a-3p, hsa-miR-23a-5p, hsa-miR-23b-3p, hsa-miR-23b-5p, hsa-miR-23c, hsa-miR-24-3p, hsa-miR-2467-3p, hsa-miR-2467-5p, hsa-miR-25-3p, hsa-miR-25-5p, hsa-miR-2681-5p, hsa-miR-2682-3p,
hsa-miR-2682-5p, hsa-miR-26a-5p, hsa-miR-26b-3p, hsa-miR-26b-5p, hsa-miR-27a-3p, hsa-miR-27a-5p, hsa-miR-27b-3p, hsa-miR-27b-5p, hsa-miR-28-5p, hsa-miR-296-3p, hsa-miR-296-5p, hsa-miR-297, hsa-miR-298, hsa-miR-299-5p, hsa-miR-29a-3p, hsa-miR-29a-5p, hsa-miR-29b-1-5p, hsa-miR-29b-3p, hsa-miR-29c-3p, hsa-miR-300, hsa-miR-301a-3p, hsa-miR-301b-3p, hsa-miR-302a-3p, hsa-miR-302a-5p, hsa-miR-302b-3p,
hsa-miR-302b-5p, hsa-miR-302c-3p, hsa-miR-302d-3p, hsa-miR-302d-5p, hsa-miR-302e, hsa-miR-302f, hsa-miR-3064-5p, hsa-miR-3065-3p, hsa-miR-3065-5p, hsa-miR-3074-5p, hsa-miR-30a-3p, hsa-miR-30a-5p, hsa-miR-30b-3p, hsa-miR-30b-5p, hsa-miR-30c-1-3p, hsa-miR-30c-2-3p, hsa-miR-30c-5p, hsa-miR-30d-3p, hsa-miR-30d-5p, hsa-miR-30e-3p, hsa-miR-30e-5p, hsa-miR-31-5p, hsa-miR-3116, hsa-miR-3117-5p, hsa-miR-3118,
hsa-miR-3120-3p, hsa-miR-3120-5p, hsa-miR-3121-3p, hsa-miR-3121-5p, hsa-miR-3122, hsa-miR-3125, hsa-miR-3126-3p, hsa-miR-3126-5p, hsa-miR-3127-3p, hsa-miR-3127-5p, hsa-miR-3129-5p, hsa-miR-3130-3p, hsa-miR-3130-5p, hsa-miR-3132, hsa-miR-3133, hsa-miR-3135a, hsa-miR-3135b, hsa-miR-3137, hsa-miR-3140-3p, hsa-miR-3144-5p, hsa-miR-3145-5p, hsa-miR-3147, hsa-miR-3148, hsa-miR-3149, hsa-miR-3150a-3p,
hsa-miR-3150a-5p, hsa-miR-3150b-3p, hsa-miR-3150b-5p, hsa-miR-3151-3p, hsa-miR-3151-5p, hsa-miR-3153, hsa-miR-3154, hsa-miR-3155a, hsa-miR-3155b, hsa-miR-3156-3p, hsa-miR-3156-5p, hsa-miR-3158-5p, hsa-miR-3160-3p, hsa-miR-3160-5p, hsa-miR-3162-5p, hsa-miR-3163, hsa-miR-3164, hsa-miR-3165, hsa-miR-3167, hsa-miR-3170, hsa-miR-3171, hsa-miR-3173-3p, hsa-miR-3175, hsa-miR-3176, hsa-miR-3177-5p,
hsa-miR-3178, hsa-miR-3180, hsa-miR-3180-3p, hsa-miR-3180-5p, hsa-miR-3182, hsa-miR-3183, hsa-miR-3185, hsa-miR-3186-5p, hsa-miR-3187-3p, hsa-miR-3187-5p, hsa-miR-3188, hsa-miR-3189-3p, hsa-miR-3190-3p, hsa-miR-3190-5p, hsa-miR-3191-3p, hsa-miR-3191-5p, hsa-miR-3192-3p, hsa-miR-3192-5p, hsa-miR-3194-3p, hsa-miR-3196, hsa-miR-3197, hsa-miR-3198, hsa-miR-3199, hsa-miR-32-3p, hsa-miR-32-5p,
hsa-miR-3200-5p, hsa-miR-3201, hsa-miR-320a-3p, hsa-miR-320b, hsa-miR-320c, hsa-miR-320d, hsa-miR-320e, hsa-miR-323a-3p, hsa-miR-323b-3p, hsa-miR-324-3p, hsa-miR-324-5p, hsa-miR-325, hsa-miR-326, hsa-miR-328-5p, hsa-miR-329-3p, hsa-miR-330-3p, hsa-miR-330-5p, hsa-miR-331-3p, hsa-miR-331-5p, hsa-miR-335-3p, hsa-miR-335-5p, hsa-miR-337-3p, hsa-miR-338-5p, hsa-miR-339-5p, hsa-miR-33a-3p,
hsa-miR-33a-5p, hsa-miR-33b-3p, hsa-miR-33b-5p, hsa-miR-340-3p, hsa-miR-340-5p, hsa-miR-342-3p, hsa-miR-342-5p, hsa-miR-345-5p, hsa-miR-346, hsa-miR-34a-3p, hsa-miR-34a-5p, hsa-miR-34b-3p, hsa-miR-34b-5p, hsa-miR-34c-3p, hsa-miR-34c-5p, hsa-miR-3529-3p, hsa-miR-3529-5p, hsa-miR-3605-5p, hsa-miR-3606-3p, hsa-miR-3609, hsa-miR-361-3p, hsa-miR-3612, hsa-miR-3613-3p, hsa-miR-3613-5p, hsa-miR-3614-3p,
hsa-miR-3614-5p, hsa-miR-3616-5p, hsa-miR-3617-3p, hsa-miR-3617-5p, hsa-miR-3619-3p, hsa-miR-3619-5p, hsa-miR-362-3p, hsa-miR-362-5p, hsa-miR-3620-3p, hsa-miR-3620-5p, hsa-miR-3622a-3p, hsa-miR-3622b-3p, hsa-miR-3622b-5p, hsa-miR-363-3p, hsa-miR-363-5p, hsa-miR-3646, hsa-miR-3650, hsa-miR-3652, hsa-miR-3655, hsa-miR-3657, hsa-miR-3658, hsa-miR-3659, hsa-miR-365a-5p, hsa-miR-365b-5p, hsa-miR-3660,
hsa-miR-3661, hsa-miR-3662, hsa-miR-3663-5p, hsa-miR-3664-3p, hsa-miR-3664-5p, hsa-miR-3665, hsa-miR-3666, hsa-miR-3667-3p, hsa-miR-3667-5p, hsa-miR-3668, hsa-miR-367-3p, hsa-miR-367-5p, hsa-miR-3670, hsa-miR-3672, hsa-miR-3674, hsa-miR-3675-3p, hsa-miR-3678-3p, hsa-miR-3679-3p, hsa-miR-3680-3p, hsa-miR-3680-5p, hsa-miR-3681-3p, hsa-miR-3682-3p, hsa-miR-3683, hsa-miR-3685, hsa-miR-3686,
hsa-miR-3688-3p, hsa-miR-3689a-3p, hsa-miR-3689b-3p, hsa-miR-3689c, hsa-miR-3689d, hsa-miR-369-5p, hsa-miR-3690, hsa-miR-3691-3p, hsa-miR-3691-5p, hsa-miR-3692-3p, hsa-miR-3692-5p, hsa-miR-370-3p, hsa-miR-3713, hsa-miR-3714, hsa-miR-371a-3p, hsa-miR-371a-5p, hsa-miR-371b-3p, hsa-miR-371b-5p, hsa-miR-372-3p, hsa-miR-372-5p, hsa-miR-373-3p, hsa-miR-373-5p, hsa-miR-374c-5p, hsa-miR-375-3p, hsa-miR-376a-3p,
hsa-miR-376b-3p, hsa-miR-376b-5p, hsa-miR-376c-3p, hsa-miR-376c-5p, hsa-miR-377-3p, hsa-miR-377-5p, hsa-miR-378a-3p, hsa-miR-378a-5p, hsa-miR-378b, hsa-miR-378c, hsa-miR-378d, hsa-miR-378e, hsa-miR-378f, hsa-miR-378g, hsa-miR-378h, hsa-miR-378i, hsa-miR-378j, hsa-miR-379-3p, hsa-miR-379-5p, hsa-miR-380-3p, hsa-miR-380-5p, hsa-miR-381-3p, hsa-miR-382-3p, hsa-miR-382-5p, hsa-miR-383-3p,
hsa-miR-383-5p, hsa-miR-384, hsa-miR-3908, hsa-miR-3909, hsa-miR-3910, hsa-miR-3911, hsa-miR-3912-5p, hsa-miR-3913-3p, hsa-miR-3913-5p, hsa-miR-3914, hsa-miR-3916, hsa-miR-3918, hsa-miR-3919, hsa-miR-3920, hsa-miR-3921, hsa-miR-3922-3p, hsa-miR-3922-5p, hsa-miR-3924, hsa-miR-3925-3p, hsa-miR-3925-5p, hsa-miR-3926, hsa-miR-3927-3p, hsa-miR-3927-5p, hsa-miR-3928-5p, hsa-miR-3929,
hsa-miR-3934-5p, hsa-miR-3938, hsa-miR-3941, hsa-miR-3942-3p, hsa-miR-3942-5p, hsa-miR-3944-5p, hsa-miR-3945, hsa-miR-3973, hsa-miR-3975, hsa-miR-3977, hsa-miR-3978, hsa-miR-409-3p, hsa-miR-410-3p, hsa-miR-411-3p, hsa-miR-411-5p, hsa-miR-412-3p, hsa-miR-421, hsa-miR-422a, hsa-miR-423-3p, hsa-miR-424-5p, hsa-miR-425-3p, hsa-miR-4251, hsa-miR-4252, hsa-miR-4253, hsa-miR-4256,
hsa-miR-4257, hsa-miR-4259, hsa-miR-4260, hsa-miR-4262, hsa-miR-4263, hsa-miR-4266, hsa-miR-4267, hsa-miR-4269, hsa-miR-4270, hsa-miR-4271, hsa-miR-4272, hsa-miR-4273, hsa-miR-4274, hsa-miR-4275, hsa-miR-4276, hsa-miR-4279, hsa-miR-4282, hsa-miR-4283, hsa-miR-4284, hsa-miR-4286, hsa-miR-4287, hsa-miR-4288, hsa-miR-4289, hsa-miR-429, hsa-miR-4290,
hsa-miR-4291, hsa-miR-4292, hsa-miR-4293, hsa-miR-4294, hsa-miR-4295, hsa-miR-4300, hsa-miR-4301, hsa-miR-4302, hsa-miR-4304, hsa-miR-4306, hsa-miR-4308, hsa-miR-4309, hsa-miR-431-5p, hsa-miR-4310, hsa-miR-4311, hsa-miR-4312, hsa-miR-4314, hsa-miR-4316, hsa-miR-4319, hsa-miR-432-3p, hsa-miR-4320, hsa-miR-4323, hsa-miR-4324, hsa-miR-4325, hsa-miR-4326,
hsa-miR-4327, hsa-miR-4328, hsa-miR-4329, hsa-miR-433-3p, hsa-miR-4330, hsa-miR-4418, hsa-miR-4420, hsa-miR-4421, hsa-miR-4422, hsa-miR-4423-3p, hsa-miR-4423-5p, hsa-miR-4425, hsa-miR-4426, hsa-miR-4428, hsa-miR-4429, hsa-miR-4430, hsa-miR-4433a-3p, hsa-miR-4433a-5p, hsa-miR-4434, hsa-miR-4435, hsa-miR-4436a, hsa-miR-4436b-3p, hsa-miR-4436b-5p, hsa-miR-4437, hsa-miR-4438,
hsa-miR-4441, hsa-miR-4442, hsa-miR-4446-3p, hsa-miR-4447, hsa-miR-4448, hsa-miR-4450, hsa-miR-4451, hsa-miR-4453, hsa-miR-4455, hsa-miR-4457, hsa-miR-4458, hsa-miR-4464, hsa-miR-4465, hsa-miR-4468, hsa-miR-4469, hsa-miR-4470, hsa-miR-4472, hsa-miR-4473, hsa-miR-4474-3p, hsa-miR-4476, hsa-miR-4477a, hsa-miR-4477b, hsa-miR-4478, hsa-miR-448, hsa-miR-4481,
hsa-miR-4482-3p, hsa-miR-4482-5p, hsa-miR-4483, hsa-miR-4484, hsa-miR-4485-3p, hsa-miR-4485-5p, hsa-miR-4487, hsa-miR-4489, hsa-miR-4490, hsa-miR-4492, hsa-miR-4493, hsa-miR-4495, hsa-miR-4496, hsa-miR-4497, hsa-miR-4498, hsa-miR-449a, hsa-miR-449b-3p, hsa-miR-449b-5p, hsa-miR-449c-5p, hsa-miR-4500, hsa-miR-4501, hsa-miR-4502, hsa-miR-4503, hsa-miR-4504, hsa-miR-4505,
hsa-miR-4506, hsa-miR-450a-1-3p, hsa-miR-450a-2-3p, hsa-miR-450a-5p, hsa-miR-450b-3p, hsa-miR-450b-5p, hsa-miR-4510, hsa-miR-4511, hsa-miR-4512, hsa-miR-4514, hsa-miR-4516, hsa-miR-4517, hsa-miR-4519, hsa-miR-451a, hsa-miR-451b, hsa-miR-452-3p, hsa-miR-452-5p, hsa-miR-4520-3p, hsa-miR-4520-5p, hsa-miR-4521, hsa-miR-4522, hsa-miR-4524a-3p, hsa-miR-4524a-5p, hsa-miR-4524b-3p, hsa-miR-4524b-5p,
hsa-miR-4525, hsa-miR-4526, hsa-miR-4528, hsa-miR-4529-5p, hsa-miR-4530, hsa-miR-4531, hsa-miR-4533, hsa-miR-4534, hsa-miR-4537, hsa-miR-4538, hsa-miR-4539, hsa-miR-454-3p, hsa-miR-454-5p, hsa-miR-455-3p, hsa-miR-4632-5p, hsa-miR-4635, hsa-miR-4636, hsa-miR-4637, hsa-miR-4638-3p, hsa-miR-4638-5p, hsa-miR-4639-3p, hsa-miR-4640-3p, hsa-miR-4640-5p, hsa-miR-4641, hsa-miR-4642,
hsa-miR-4643, hsa-miR-4644, hsa-miR-4645-5p, hsa-miR-4646-5p, hsa-miR-4647, hsa-miR-4649-3p, hsa-miR-4649-5p, hsa-miR-4650-3p, hsa-miR-4650-5p, hsa-miR-4651, hsa-miR-4652-3p, hsa-miR-4652-5p, hsa-miR-4653-3p, hsa-miR-4653-5p, hsa-miR-4655-5p, hsa-miR-4656, hsa-miR-4658, hsa-miR-4659a-3p, hsa-miR-4659b-3p, hsa-miR-466, hsa-miR-4660, hsa-miR-4661-3p, hsa-miR-4661-5p, hsa-miR-4662b, hsa-miR-4664-5p,
hsa-miR-4666a-3p, hsa-miR-4666a-5p, hsa-miR-4666b, hsa-miR-4667-3p, hsa-miR-4668-3p, hsa-miR-4668-5p, hsa-miR-4669, hsa-miR-4670-3p, hsa-miR-4670-5p, hsa-miR-4671-3p, hsa-miR-4672, hsa-miR-4673, hsa-miR-4674, hsa-miR-4675, hsa-miR-4676-3p, hsa-miR-4677-3p, hsa-miR-4677-5p, hsa-miR-4678, hsa-miR-4680-5p, hsa-miR-4681, hsa-miR-4682, hsa-miR-4683, hsa-miR-4684-5p, hsa-miR-4685-3p, hsa-miR-4685-5p,
hsa-miR-4687-3p, hsa-miR-4688, hsa-miR-4690-3p, hsa-miR-4691-3p, hsa-miR-4691-5p, hsa-miR-4692, hsa-miR-4694-3p, hsa-miR-4694-5p, hsa-miR-4695-3p, hsa-miR-4695-5p, hsa-miR-4696, hsa-miR-4697-3p, hsa-miR-4698, hsa-miR-4700-3p, hsa-miR-4701-3p, hsa-miR-4701-5p, hsa-miR-4703-5p, hsa-miR-4705, hsa-miR-4706, hsa-miR-4707-3p, hsa-miR-4708-3p, hsa-miR-4708-5p, hsa-miR-4709-3p, hsa-miR-4709-5p, hsa-miR-4710,
hsa-miR-4712-3p, hsa-miR-4712-5p, hsa-miR-4713-3p, hsa-miR-4713-5p, hsa-miR-4714-5p, hsa-miR-4715-5p, hsa-miR-4716-3p, hsa-miR-4716-5p, hsa-miR-4717-5p, hsa-miR-4719, hsa-miR-4720-3p, hsa-miR-4721, hsa-miR-4722-3p, hsa-miR-4722-5p, hsa-miR-4723-3p, hsa-miR-4723-5p, hsa-miR-4724-5p, hsa-miR-4725-3p, hsa-miR-4725-5p, hsa-miR-4726-3p, hsa-miR-4726-5p, hsa-miR-4727-3p, hsa-miR-4727-5p, hsa-miR-4728-5p, hsa-miR-4729
